Organism: Homo sapiens
Source: ChEA3 tissue library, hematopoietic
Content: genes co-expressed with the factor in samples of this tissue

Co-expressed genes (300):
DACT3, DISP2, MOGAT3, CA5A, PLPP2, LGI1, ZBTB8A, IYD, TLCD2, RIMS2, ZNF554, CHST6, ZBTB8B, CACNA1A, ZNF713, SSTR2, GGT6, PDE4C, ZNF774, DOCK8-AS1, LASP1NB, SYNPO2L, ZNF843, DRAXIN, TSLIG3C,
MOBP, TACC2, SOX13, KSR2, GHR, CACNG8, ZNF382, SH2D3A, HAMP, FLRT2, PKD1L2, FUT2, DENND2A, TERB1, BMPR1A, PRKN, FBXO48, CHST5, MORN3, TSPAN10, WTIP, USHBP1, TRIM72, STMND1, MYH7B,
STAP2, CYP4F8, SAMD5, RP11-286N22.8, COL9A1, TRIM73, TMPRSS4, SPIRE2, GLB1L3, CAMK2B, PCDHB1, PGBD5, SLC47A1, ZNF483, MDS2, RBM22P2, SCIN, ADGRF1, ZNF556, PPIL6, ANKS4B, C5AR2, RPLP0P2, ZNF793, MTHFD2P1,
FITM2, SLC24A2, SCRG1, RBFOX3, COLEC12, FAM106A, SCN3B, AC073065.3, GALR1, SLC1A6, GREB1, CCR4, MGAT4C, KB-1980E6.2, GPR85, CFAP74, SLC7A14, ADAMTS4, CATSPERG, SLC29A4, C6orf132, RNF207, GDA, GTF2IRD1, ZNF716,
PLA2G4C, ITIH5, CYP3A5, TNFRSF9, CTRC, EMP2, HES2, ETFBKMT, SLC25A16, HYAL4, FAAP24, KCNJ5, AC016712.1, RP1-296G17.3, RP11-455G16.1, PROSER3, ATP6V0D2, KCNH6, HSD17B2, RP11-382D8.5, NPFFR1, TMC7, MYO15A, SHISA9, SULT2A1,
ZSWIM1, MARVELD3, SLC28A2, C2orf92, MAGI2, TCF23, PDP2, KCNJ6, CATSPERB, RP11-354K4.1, LRRC36, SLC19A4P, KLB, PRR27, SLC36A2, KIR3DX1, PTGR2, CDKL5, ADAM29, VSTM4, TYRO3, SLITRK2, HUNK, ZFP42, DENND2C,
NOS1, TFAP4, FBXO27, LRRC74B, INMT, SAG, HCAR1, PSPN, SCD5, KCTD19, C3orf70, MAPT, KCNE4, PCDHGA8, CCBE1, MIR9-1HG, GRIK2, MRPS17P1, RP11-111M22.2, TMEM134, RP1-34L19.1, LINC03042, WNT9B, SLC16A10, HAP1,
ADAMTSL3, CCDC27, RP3-449O17.1, STK3, LYPD5, ZFR2, CFAP251, FAM227A, RILPL1, PGBD4, ERBB2, PRELP, EFCAB12, CTB-147N14.7, RP11-529J17.5, FXYD6P3, RP11-627K11.5, AC005042.1, AC006499.9, AC007322.5, AC008622.1, AC008641.1, AC011380.1, AC012363.1, AC016734.1,
AC018902.1, AC022210.1, AC026449.1, AC055866.1, AC069499.1, AC073130.2, AC091304.1, AC098784.1, AC104581.1, AC105009.1, AC126407.1, AL049872.1, AL138751.1, AL158839.1, AL356135.1, AP001888.1, CR759815.1, CR847794.1, CT476828.15, CT476828.7, CT476828.8, CTD-2031P19.4, GU182354.5, GU182358.3, HCG19P,
IGHD1-1, IGHD1-14, IGHD1-20, IGHD1-26, IGHD1-7, IGHD1OR15-1A, IGHD1OR15-1B, IGHD2-21, IGHD4-11, IGHD4-17, IGHD4-23, IGHD4-4, IGHD4OR15-4A, IGHD4OR15-4B, IGHD5-12, IGHD5-18, IGHD5-24, IGHD5-5, IGHD5OR15-5A, IGHD5OR15-5B, IGHD6-13, IGHD6-19, IGHD6-25, IGHD6-6, IGHD7-27,
IGHV1OR16-2, IGHVIII-22-2, KRT18P53, NMTRS-TGA3-1, RP1-66C13.2, RP11-145M9.2, RP11-157B13.10, RP11-23E10.5, RP11-324E6.8, RP11-395E19.5, RP11-432M8.4, RP11-435I10.6, RP11-467N20.8, RP11-552E4.4, RP6-166C19.17, RP6-166C19.18, RP6-166C19.20, RP6-166C19.23, RPL41P5, TRBD1, TRDD1, TRDD2, TRDD3, TSPY16P, USP9YP22,
USP9YP24, WI2-1043J20.1, RP11-17E15.1, GS1-388B5.8, AC087651.1, TSPY21P, IGHVII-62-1, RP11-483E23.12, RP11-536P16.11, CH17-184J24.5, AC087499.8, AC063956.1, AC063956.2, RP11-507A3.1, CTD-2057D4.2, CT47A6, RP13-177J6.1, RP13-177J6.2, TRAPPC2P9, RP11-105L10.1, RP1-37N7.7, ELOCP13, CTD-2579N5.4, TSPY18P, TSPY19P

Transcription factor: ZNF114 (zinc finger protein 114)
